Organism: Aspergillus nidulans FGSC A4
Source: Gene Ontology annotations
Aspect: biological process
Evidence codes: IEA electronic annotation

Genes annotated directly (2):
- ANIA_07325 (DNA-directed DNA polymerase delta POL3): involved in, IEA
- chl1 (DNA helicase): involved in, IEA

Further genes annotated to more specific terms (17):
- ANIA_00598 (CENP-S family protein)
- ANIA_00957 (uncharacterized protein)
- ANIA_01237 (recombinase RAD51)
- ANIA_01708 (mismatch repair ATPase MSH6)
- ANIA_03619 (MRX complex DNA-binding subunit)
- ANIA_03653 (bifunctional ATP-dependent DNA helicase/ssDNA endodeoxyribonuclease DNA2)
- ANIA_04752 (uncharacterized protein)
- ANIA_05114 (ribonuclease H2 catalytic subunit RNH201)
- ANIA_06261 (uncharacterized protein)
- ANIA_06878 (uncharacterized protein)
- ANIA_06977 (Chromosome segregation in meiosis protein 3)
- bimG
- mus81
- pif1
- pol2
- rad5
- tof1 (putative DNA repair protein (Tof1))

GO term: DNA-templated DNA replication maintenance of fidelity
A DNA metabolic process that prevents or corrects errors to ensure that DNA is replicated accurately. Errors can be corrected either by intrinsic DNA polymerase proofreading activity or via mismatch repair.
Identifier: GO:0045005
Synonyms: DNA-dependent DNA replication maintenance of fidelity; maintenance of fidelity involved in DNA-dependent DNA replication
Parent terms: is a DNA metabolic process; part of DNA-templated DNA replication
Child terms with annotated genes: replication fork processing (13); replication fork arrest (3); DNA replication proofreading (2); mismatch repair involved in maintenance of fidelity involved in DNA-dependent DNA replication (1); cell cycle DNA replication maintenance of fidelity (2)
